Gene list: small-subunit processome (GO:0032040)
Organism: Caenorhabditis elegans
Source: WormEnrichr library GO Cellular Component 2018
Set type: genes annotated to a Gene Ontology cellular component

Genes (27):
- Y75B8A.7 (U3 small nucleolar ribonucleoprotein MPP10)
- C48B6.2 (U3 small nucleolar ribonucleoprotein imp3)
- utp-11 (putative U3 small nucleolar RNA-associated protein 11)
- K05C4.5 (WD_REPEATS_REGION domain-containing protein)
- nol-10 (NUC153 domain-containing protein)
- utp-20 (DRIM domain-containing protein)
- F30A10.9 (PIN domain-containing protein)
- rps-7 (Small ribosomal subunit protein eS7)
- utp-14 (Small-subunit processome)
- nol-6 (Nucleolar protein 6)
- let-716 (rRNA biogenesis protein RRP5)
- T20B12.3 (nucleolar complex associated 4)
- Y45F10D.7 (Small-subunit processome Utp21 domain-containing protein)
- B0280.9 (U3 small nucleolar RNA-associated protein 18 homolog)
- Y41C4A.9 (Digestive organ expansion factor homolog)
- F55F8.3 (Periodic tryptophan protein 2 homolog)
- lpd-2 (LiPid Depleted)
- emg-1 (Ribosomal RNA small subunit methyltransferase nep-1)
- wdr-46 (WD repeat-containing protein 46)
- Y53C12B.1 (U3 small nucleolar RNA-associated protein 13 C-terminal domain-containing protein)
- C06E1.9 (ASCC2 family CUE domain-containing protein)
- toe-1 (HEAT repeat-containing protein 1 homolog)
- snu-13 (Small nuclear ribonucleoprotein associated homolog 13)
- C34E10.10 (rRNA-processing protein UTP23 homolog)
- fib-1 (rRNA 2'-O-methyltransferase fibrillarin)
- ZK795.3 (Brix domain-containing protein ZK795.3)
- nol-14 (Nucleolar protein 14)
